Organism: Acinetobacter baumannii AB5075
Source: iModulonDB, dataset precise139
Method: independent component analysis of an RNA expression compendium
Expression variance explained: 0.40%

Member genes:
- ABUW_3661: ISPpu12 transposase [Replication, recombination and repair]
- lspA1 (ABUW_3663): ISPpu12 lipoprotein signal peptidase [Cell wall/membrane/envelope biogenesis]
- cadA (ABUW_3664): heavy metal detoxification protein [Inorganic ion transport and metabolism]

iModulon: Heavy metal resistance iModulon
Function: ISPpu12 gene cluster/heavy metal resistance
Category: Stress
